fluid transport
Mus musculus, Gene Ontology annotations

The directed movement of substances that are in liquid form in normal living conditions into, out of or within a cell, or between cells, by means of some agent such as a transporter or pore.

Identifier: GO:0042044
Parent terms: is a transport
Child terms with annotated genes: water transport (27); epithelial fluid transport (13)
Aspect: biological process
Evidence codes: IEA electronic annotation; IGI genetic interaction; IMP mutant phenotype

Genes annotated directly (3):
- Slc4a11 (solute carrier family 4, sodium bicarbonate transporter-like, member 11): involved in, IMP PMID:20185830; IEA
- Ext1 (exostosin glycosyltransferase 1): acts upstream of or within, IGI with Ext2 PMID:31365577
- Ext2 (exostosin glycosyltransferase 2): acts upstream of or within, IGI with Ext1 PMID:31365577

Further genes annotated to more specific terms (34):
Ahcyl1, Aqp1, Aqp11, Aqp12, Aqp2, Aqp3, Aqp4, Aqp5, Aqp6, Aqp7, Aqp8, Aqp9, Avp, Avpr2, Cftr, Cldn18, Csf2, Ctns, Edn1, Ednrb, Has2, Hyal2, Itpr1, Large1, Mip,
Mllt6, Mylk2, Pkp1, Scnn1b, Sctr, Slc14a1, Slc26a6, Slc5a1, Upk3a
